Organism: Homo sapiens
Source: Enrichr library DisGeNET
Set type: genes associated with a disease
Resource: https://www.disgenet.org

Genes (21):
- ALPP (alkaline phosphatase, placental)
- ARSF (arylsulfatase F)
- CASP3 (caspase 3)
- CD81 (CD81 molecule)
- EIF2S1 (eukaryotic translation initiation factor 2 subunit alpha)
- EIF2S2 (eukaryotic translation initiation factor 2 subunit beta)
- EIF2S3 (eukaryotic translation initiation factor 2 subunit gamma)
- GDNF (glial cell derived neurotrophic factor)
- GUCA1A (guanylate cyclase activator 1A)
- HBA2 (hemoglobin subunit alpha 2)
- KCNQ1 (potassium voltage-gated channel subfamily Q member 1)
- LNPEP (leucyl and cystinyl aminopeptidase)
- MYCN (MYCN proto-oncogene, bHLH transcription factor)
- PHKA1 (phosphorylase kinase regulatory subunit alpha 1)
- PLAA (phospholipase A2 activating protein)
- PLAU (plasminogen activator, urokinase)
- PSMD4 (proteasome 26S subunit ubiquitin receptor, non-ATPase 4)
- RARA (retinoic acid receptor alpha)
- SRSF1 (serine and arginine rich splicing factor 1)
- SULT1E1 (sulfotransferase family 1E member 1)
- TCL1B (TCL1 family AKT coactivator B)

Gene set: Spastic syndrome
